Organism: Homo sapiens
Source: miEAA, NPInter mature

microRNAs (1):
- hsa-miR-106a-3p

microRNA set: RP11-397D12.6
